Relations of Homo sapiens C9 in MSigDB transcription factor motif sets, through Pathway Commons

C9 has its expression controlled by HNF4A; LEF1.